Leucine rich repeat 5
Homo sapiens, Harmonizome dataset InterPro Predicted Protein Domain Annotations

Link: https://www.ebi.ac.uk/interpro/entry/IPR026906
Set type: protein domain
Association: protein-protein domain associations by sequence similarity to domain signatures
Measurement: association by computational motif search

Genes (8):
LRRC4B LRRC4C TSHR LGR5 LHCGR TLR7 LRFN5 LRRC4
